Gene set: ATP-dependent chromatin remodeling (GO:0043044)
Species: Drosophila melanogaster
Database: FlyEnrichr library GO Biological Process 2018
Set type: genes annotated to a Gene Ontology biological process

Genes (27):
- Act87E (Actin 87E)
- Bap55 (Brahma associated protein 55kD)
- Brd8 (Bromodomain containing 8)
- brm (brahma)
- CG31917 (uncharacterized protein)
- CG5815 (uncharacterized protein)
- Chd1 (Chromodomain-helicase-DNA-binding protein 1)
- CtBP (C-terminal Binding Protein)
- dom (domino)
- E(Pc) (Enhancer of Polycomb)
- Gas41 (Gas41)
- Ing3 (Inhibitor of growth family, member 3)
- Ino80 (INO80 complex subunit)
- Iswi (Imitation SWI)
- kis (kismet)
- Mi-2 (Mi-2)
- mor (moira)
- MRG15 (MORF-related gene 15)
- MrgBP (MRG/MORF4L binding protein)
- Nipped-A (Nipped-A)
- polybromo (polybromo)
- pont (pontin)
- rept (reptin)
- Snr1 (Snf5-related 1)
- Tip60 (Tat interactive protein 60kDa)
- tou (toutatis)
- YL-1 (YL-1)
